Compound: Sorafenib tosylate
Species: Homo sapiens
Database: DSigDB
Evidence: approved drug, ChEMBL activity

Targets (6):
- ATXN2 (ataxin 2): Potency 15848.9 nM
- GMNN (geminin DNA replication inhibitor): Potency 16360.1 nM
- MC4R (melanocortin 4 receptor): IC50 4480.0 nM
- NFE2L2 (NFE2 like bZIP transcription factor 2): Potency 25929.0 nM
- NTSR1 (neurotensin receptor 1): EC50 14600.0 nM
- PAX8 (paired box 8): AC50 5300.0 nM
